Organism: Drosophila melanogaster
Source: Alliance of Genome Resources disease annotations
Evidence codes: IEA electronic annotation

Associated genes (2):
- Nrg (Neuroglian): implicated, CEA (P{UAS-Nrg.180.HA}unspecified) PMID:30257867; CEA (P{UAS-Nrg.180.E}unspecified) PMID:30257867; CEA (P{UAS-Nrg.180.ICD.HA}unspecified) PMID:30257867 | implicated via orthology, IEA based on L1CAM (Hsa), L1cam (Mmu), lad-2 (Cel), sax-7 (Cel)
- Trpm (Transient receptor potential cation channel, subfamily M): implicated via orthology, IEA based on gtl-2 (Cel)

Disease: MASA syndrome
A hereditary spastic paraplegia that is characterized by hydrocephalus, spasticity of the lower limbs, adducted thumbs, aphasia, seizures, agenesis of the corpus callosum and intellectual disability in the mild to moderate range.
Identifier: DOID:0060246
Synonyms: adducted thumb with mental retardation; clasped thumb and mental retardation; congenital clasped thumb with mental retardation; Crash syndrome; Gareis-Mason syndrome; hereditary spastic paraplegia 1
Parent terms: is a X-linked recessive disease; is a intellectual disability; is a syndrome; is a hereditary spastic paraplegia
